Gene list: CREM-20920259-GC1-SPG-MOUSE (part 1 of 2)
Species: Mus musculus (genes given as human orthologs)
Database: Harmonizome dataset ChEA Transcription Factor Binding Site Profiles
Study: PMID:20920259
Set type: transcription factor binding site profile
Association: gene-transcription factor binding site profile associations from low-throughput or high-throughput transcription factor functional studies
Measurement: association by data aggregation

Genes (5601):
PDHA2, XPOT, BTBD10, ARHGAP17, GAN, TLCD4, TWNK, EMC4, BANF2, SLC6A17, TMEM184B, GYS1, COX7A2L, TAOK1, OGFR, SPATA3, CDS2, FXR2, CEP68, LRRC59, SRRM2, NDUFAF4, RNH1, DKKL1, FYCO1,
MAP6, ARMC8, ZNF207, HM13, ZSWIM5, VPS35, RCCD1, RASSF3, LRSAM1, VPS37C, FAF2, PIGQ, TVP23B, SBNO1, GPR137, ANKEF1, SUB1, KAT6B, UNC13A, CDKN1A, STRIP2, POLE4, BBS7, CELSR3, BCAS2,
SLC41A1, CTC1, SMARCA5, ZNF32, RNF6, HMGB4, CKB, CBLL1, CEP120, PKN3, PRKCI, TSGA10, CCDC9, DPP10, OSBP2, LRGUK, RPS26, KANSL2, POLR1G, LDAF1, PCMT1, ZC3H10, NUDT15, ZBTB41, SUOX,
MED29, POLR3H, DNPEP, CCN1, SLC6A6, FBRSL1, NOLC1, NPRL2, XPO4, GADL1, DNAH8, BRI3BP, UFSP2, MKKS, RETREG3, GGTA1P, ABHD17A, SDCBP, HAUS5, TTYH3, LCORL, CALM2, TBC1D14, HCFC2, ZNRF3,
MLEC, ENOX1, SAMD4B, B9D2, FASTK, S1PR4, ZNF707, STK17B, GNG12, PSMD8, LENG8, MMD, PEX2, HTT, TOMM22, GRAMD4, C1QTNF4, TUBB2A, DMTN, ADISSP, CTSL, IFT54, DNAJB5, CLASP2, EXOSC5,
RPN2, DNTTIP2, RNF214, PDXP, APBA2, TFB2M, PHRF1, UBE2U, RBM15, HNRNPA0, FOXD4, NHERF1, MBD3, RAD51C, EEF1AKMT1, MPHOSPH10, HNRNPH2, MBTPS1, MAPK8IP2, MEIOC, TMEM218, UBE4A, MEMO1, SLC10A3, FOS,
WNT3A, HEY2, RAB42, TRIP11, EYA2, ABHD17C, NAA25, ANLN, CD55, PLAAT5, USPL1, RBM46, SMIM19, SMARCB1, CREM, NEDD1, UFD1, CPEB3, SDHA, TUBB6, HSPA5, HHIP, SMARCD1, ATP6V1B2, DMXL1,
TULP4, AZIN2, NUP42, PNMA1, STT3B, SLC38A2, MIER3, SNRNP35, NAMPT, CEBPD, GDAP2, TCF3, EPS15, GNB5, CLK3, ATP6V0A1, UTP14A, KCNQ1OT1, IRX2, AZIN1, LTV1, VASH2, BZW1, PYM1, PRKACB,
GDI2, PSMA1, SRRM1, ZNF560, RPL30, DOHH, CNOT12, BOD1, NKX6-2, RCOR3, PPP4R3B, ARIH2, JRK, B4GALNT4, ZNF384, UFM1, SUPT5H, SULT2B1, PRMT5, MED13, FAF1, LOC100505478, KIF3B, CHD7, TMEM151B,
NELFA, RNF20, SCAF4, DNAJB3P, RNF38, IFRD1, BICD2, GARIN4, CCNT1, ERC1, HNRNPR, WBP2, PTPN4, C11orf96, MRPL57, FABP3, VARS1, DSCAM, KXD1, DUSP3, CACNG4, POLB, RNMT, AGGF1, FAM81A,
ZNF786, MYO1D, HERPUD2, TAF7, ARMC2, HSF5, RAB1A, COX5A, SYNGR3, CDH4, COX6A1, KLHDC2, DNAJC3, ZBP1, CENPW, HSPH1, IRAK1BP1, YTHDF1, SPSB2, TEX10, ZNF628, MRPS6, OSGEP, PSMG4, KATNAL2,
HSP90AA1, PRMT2IP, PRSS12, TMEM65, ATG3, NFE2L1, UBQLN4, CDH22, NSG1, ZBTB48, CAPN11, PROK2, KATNA1, WDR93, COPB1, SLC25A41, APTX, USP33, TNRC6C, EFCAB14, AVPI1, ZNF846, BMS1, CEBPB, TMEM203,
ORMDL3, MAPK1, STOX2, ZMYM4, DYNLT2B, GET1, MAGOHB, HADHA, TMEM120A, QNG1, TAF1D, MAPK14, TERF1, DCAF1, AKAP1, RRP12, SEC31A, DVL2, HNRNPA2B1, NKTR, DPH6, MCM2, NDUFS3, HLF, FAM20B,
MKLN1, MAPK9, FRAT2, YAF2, NDUFB10, RCOR1, FKBP2, GK5, IP6K1, CLDND1, SPRYD3, CLMN, SLC25A38, YY1, MARCHF7, CD300LF, SNX4, ATP8A1, SENP8, RLIM, SNAI1, MEF2D, ABL1, JOSD2, ZNF426,
ASF1A, PIGW, CDKN2C, PCNA, ASB17, DAB2, RRN3, TTLL3, TNP1, HOXD3, LSM12, UCK2, CCDC40, WDHD1, CDK12, AP1M1, UAP1, TMEM74B, MTBP, CEBPG, MTX1, CCDC88A, NUCLEOLIN, ATG4C, PAIP2,
MUM1, PIH1D2, GJC1, RAP1GDS1, FOXG1, MLLT1, SND1, DCAF5, SLC7A1, STIL, HNRNPH1, TUT7, LSM4, CSPP1, DHDDS, PAFAH1B1, MORC3, LIMD2, ATP6V1C1, RCC1, GTF2A2, ISY1, LRTOMT, ZFAND2A, ODC1,
PRKRIP1, IWS1, PSAT1, FAM228B, MUC1, BOLA3, CDK5RAP3, LPCAT1, CXADR, ZBTB40, PPP2R5C, RAI14, CFAP36, CHKB, LCLAT1, PFKFB2, ACTR5, MICU3, URM1, MARCHF6, PAFAH1B2, TOPORS, TBL1XR1, RPL21, TTC12,
DLG1, ATP5MC1, SCYL1, WIZ, MAP3K20, PLA2G6, UPF1, DUS4L, DENND5A, GZF1, FBXW11, TMED10, GOLGA4, ISYNA1, CAPRIN1, MCMBP, CNKSR3, TRIP12, RRP1B, VPS13A, ID2, CLPP, BRF2, RFK, NCKAP1,
PNRC2, NHLRC1, BMPR2, RSL1D1, SHISA3, NARS1, NDFIP2, C7orf57, PSMD12, PCF11, NAGK, KCNG3, H4C3, NSMCE4A, SNRPA, TMEM42, SNX27, NR1D1, LRRC8C, CBFB, ATF7, NPTX2, RPP38, VAPB, PAK4,
EPM2A, ILRUN, EFCAB3, LRPPRC, RIMBP2, COPS8, GK, SRD5A3, HSPA9, TRMT44, LRATD1, IGF2BP2, MAGI2, ITFG1, RPS29, HERC4, SP5, DIS3L, PNPLA1, DDX5, ZBED3, XK, DHX33, TTC1, FTH1,
PCDHA2, MED6, TRIM24, BRDT, HABP4, RBM12, MYOF, PPP4C, ATAD1, PJA2, CASP9, FASTKD4, SMAD1, DDX54, SENP3, LNPEP, PPARD, EEF1A1, RPL7, KLHL25, EED, MXD4, CCNE1, MRPL28, UBQLN1,
ATAD2B, PAXIP1, PPM1D, HS6ST3, GUK1, IRGQ, CNOT1, FOXO6, ZNF326, PDLIM1, INTS15, CEP57, OSTC, STXBP3, NUP133, ADRB1, APBB2, CDC20, EFL1, ADPGK, GNA11, FAM53A, PPP1R9B, YBX2, ATP5F1B,
ZPBP, AHR, SSTR2, SERTAD2, LEMD2, HIC2, FAM204A, PPP5C, GMPS, CACNA1C, IRF2BP1, KLHL21, UBE2F, RPS6KA5, GSKIP, PTBP3, CAAP1, TRPC4AP, ZFP41, SIX5, AGPS, TBC1D2, LSM11, NAV2, KATNIP,
CELF2, PAFAH2, HDIP1, MAPK8, LAPTM4A, SMC3, CBX7, UBXN2A, ADNP2, PIK3R3, HSPE1, IPMK, SH2B3, CSTF2T, ZEB1, SLC25A37, GTF3C2, ZFP3, CDH6, SWSAP1, DLD, ZMAT2, DENND5B, YKT6, RPL8,
P2RX4, SEC24A, SLK, SIRAL2, PIGA, RPL29, NUBPL, TRIAP1, LRRC10B, SNRNP200, RANGAP1, NUDT2, ABI2, CDADC1, PPP1CC, TEN1, STIM1, CNNM4, CELF3, COQ7, CTBP1, NADK, RAPGEF6, TRABD, CDIP1,
ITGB3BP, BICRA, MESP2, CCDC124, KLRG2, PRAMEF8, MTRR, SFT2D3, EZH1, NOP58, TMEM80, MESD, RNF24, ARFGEF3, SNX21, NUP88, COQ8A, TNIP2, LHX2, RNF32, UBA2, GNL1, ANGEL1, WAPL, TXN2,
CENPF, ATP23, NAT9, KRTDAP, NDEL1, DMAP1, SENP6, NUP155, NSUN4, F2RL1, GRB2, SERINC5, MASTL, C4orf36, DUSP16, UBR5, FDXACB1, IST1, MDM2, RASL11B, PRKAB1, SNX16, PTPN11, FOXO1, OSBP,
RELCH, KLHL11, CRELD1, TBL3, NRDC, FOXJ3, KLC3, PCBP4, PDIA3, SLC19A2, USP1, DDOST, DCTN3, SS18L1, RAVER1, HNRNPUL1, GUCY2C, PSMA5, AHI1, INCA1, C18orf54, POLDIP3, STARD7, WNT5B, B3GALNT1,
TUSC1, DAZAP2, SLC25A35, YY2, HECTD1, RIC1, GSK3B, OSGIN2, ABTB3, SINHCAF, BDP1, CHUK, FAM133B, PPFIA1, PRKD2, NEU1, PPM1N, TIPRL, ZFAT, PSIP1, TXNDC11, DNAJC2, PRPF40A, MTHFR, IL1RAPL1,
RDX, PLCG1, OTUD7B, PRKCSH, HSDL1, DPY19L3, NVL, DAZAP1, ZCCHC9, C5orf15, HNRNPF, PFN3, TRIM27, SLC35E2B, RMND1, EPCAM, SDAD1, BLTP1, PSME4, MGAT1, HDLBP, TUBB4B, RNF5, GRIP1, TMEM11,
KDM7A, CNTROB, UQCC6, KYAT1, GMCL1, RAB3GAP1, ZDHHC4, SH3GL2, KPNB1, RAP1B, PIK3CG, GNAO1, TNKS2, SHCBP1, TMEFF1, MED13L, PRKX, PKIG, MMAB, CREBBP, PRPF31, PLEKHB2, KLHL24, TEX44, EZH2,
PINX1, NIFK, RIOK2, DSTYK, EXOC6B, RPL18A, RPL14, TTC4, NUP50, TUBA1B, FAHD2A, PEF1, ELOVL2, IKBIP, HOOK1, SLC66A2, SAE1, ACSL1, ELOC, B4GALT1, MOB3B, PEX5, BSG, ZNF395, TTLL5,
EARS2, CCSER2, YPEL5, PCGF5, FAM184A, SLC11A2, FCHO2, PKN2, ZC3H11A, COPS3, SLC3A2, MDH2, HNRNPM, NIPSNAP3A, PDCD7, MORN3, BNIP3L, TRHDE, MDH1, N4BP2, MGME1, ARPC3, UBE2J2, CIAO2A, UBTF,
VCPKMT, PKDREJ, LRIG1, TBPL1, GRSF1, FLNB, SGIP1, SLC25A3, LAMC1, RPRD2, STXBP1, DUSP1, SFXN3, MTHFSD, MYCBPAP, RPL38, SUMO1, TDRD3, SELENOS, TMTC4, TASP1, SUFU, SLC25A40, FBXL20, PIAS4,
SH3BGRL3, SMAD4, SUN1, ARPC1B, CHLSN, MAK16, TJP1, CDKL2, PUF60, SPRTN, TECPR1, GGA3, SEPSECS, RPS6KB1, CEP55, OTUD5, TCP1, DNM2, SAV1, ENO4, AP5B1, HAUS4, DDX21, NAA80, ABTB1,
MBOAT7, ZNG1A, MYL12B, EIF5, WDR36, TSEN2, OTUD3, SMARCC2, YEATS2, REV3L, MALAT1, MUL1, AGPAT2, RPS20, USP44, MRPL15, PAK1IP1, GET4, PBX3, PHF1, CGGBP1, RFX1, RAB2A, PTBP1, EXOSC7,
PPP2R5A, UNK, ZNF638, AFG3L2, PHC1, EP400, GRPEL2, CCND1, SCAF11, EIF1AX, SLC25A33, BICC1, ST6GALNAC6, ZBTB24, EGR4, GTF3C4, ZDHHC7, USP39, ZDHHC1, CSE1L, PNMA8B, C6orf62, MAEL, SEC61A2, CHEK1,
GARIN5B, HEXB, ARTN, CCT6B, RPL3, TRAPPC6A, DRG1, HIF1A, GAPDH, MATK, TFRC, SGO1, NPLOC4, SEC23B, MAF1, U2AF2, WDR74, ADAP1, USP42, TTC21B, TACC3, OTULIN, FMNL3, RNF168, ZBTB7A,
SEC24B, MFSD6L, LZTFL1, CCER1, DMRTA2, TMEM185B, GPCPD1, MTERF3, CCDC91, MOB2, POLG2, LSS, TMEM161B, ARMC6, KPNA1, XRCC6, SYNCRIP, UBE2G2, RABEPK, TPST2, TMPO, LLPH, CFAP100, COX18, CRELD2,
MRPL16, CCDC158, CLDN23, CHMP1B, DUSP18, MYL6, GARIN2, FAM32A, SNAI3, ZMIZ2, GALC, IMPDH2, FAM78A, TRPM7, ALYREF, JUNB, DEPDC1B, TBC1D23, SREBF2, ATG7, DDX50, RNF10, TICRR, PPP1R3D, PDPR,
CCNF, MED27, PDE8A, RTRAF, ILF3, RASEF, PIGG, RNF2, FDXR, BANP, MATR3, MATCAP2, TIMM21, MAP3K1, AP5Z1, TLE4, ASXL1, CAMSAP1, TM9SF1, ATP6V0D1, GPSM3, TPD52L2, KYAT3, FASN, ARAP2,
DORIP1, ANKRD54, REEP5, CFL2, MTHFD2, INPP5A, SIAH2, CAMK2D, HGS, STX5, BAP1, WWTR1, CRTC1, GTF2H5, MTA2, DRAM1, ASB7, TRAIP, USP47, PRMT6, USP28, COX11, GABARAPL1, PURB, SEMA3B,
BBIP1, SLC25A25, MIOS, CENPE, MAPRE1, C1D, ALKBH2, VMA12, ZPBP2, CFAP418, ADPRS, PLEKHF2, ARL2BP, RPL13A, MEX3C, ABCF1, GALE, COG6, PPP1R35, VASH1, PDCD11, BTBD7, RBM6, KDM2A, NFYC,
RACGAP1, HNRNPH3, TFAP2A, COXFA4L3, PTPN23, SPTLC1, NHP2, PAXBP1, CDCA2, RAB11FIP3, MARK3, P2RX2, PACS1, ATP5F1A, EIF3I, SNX20, SUCLG1, DDX17, TFG, COQ2, CACUL1, CNOT9, RIMKLB, TMEM8B, TPT1,
RING1, ACTN4, METAP2, FAM209B, RABGGTB, CCPG1, HMBS, CEP250, EML5, RMND5A, BCL6, MRPL55, EIF2B4, ARGLU1, TMEM50B, BRD3, LYRM4, SPRED3, PDHB, SRGAP1, FLCN, ILF2, ZFTRAF1, FEM1C, LIN9,
DONSON, FBXO6, PMM2, GPATCH8, PPIF, GUF1, MRI1, CNR1, TUSC3, PRPF38B, WDR5, SMARCA2, CDK4, SEMA4G, IPPK, SMARCAL1, EPB41L3, UBE2O, LRRC46, RFC1, TXNDC5, APPBP2, SS18, NPM1, KRCC1,
FDFT1, LTA4H, NRBF2, FBLL1, GSTO2, CDC42, UTP3, ZNF639, UBXN7, RPS5, SAP130, FBXO11, CASK, PPM1J, FAM169BP, CIAPIN1, R3HCC1L, EAF2, SUMO3, GALNT7, FAM117B, ELOVL5, KIF18A, APLP2, DMC1,
KAT5, AGPAT5, ADK, CPLANE1, PER3, RRP1, PDIK1L, ACSF3, ZNF18, ERCC6L2, SLC25A16, DAD1, ZFHX2, SHQ1, KDM4C, CHERP, C1orf74, NSL1, DLX6, EEF2, RAB6A, FAM13B, SESTD1, SCLT1, MAGOH,
ACAD9, C17orf107, XPO6, KCNAB2, TOMM40, COG8, EPB41L4B, RC3H1, UBA52, FBXW9, SEC63, DAPK3, CAB39, PPP1R3F, UBE2Q1, TAX1BP1, SNRPG, DYRK2, COTL1, NAP1L4, NR1H2, EXOSC6, RNF114, ABT1, VCPIP1,
PRMT3, CAMKMT, CDYL2, PPP3CC, CCDC17, PI4K2A, CDT1, CCDC25, LSM14B, MAP3K9, AFAP1L1, STX17, CCDC14, ATXN1, C5orf22, TSPYL1, PAIP1, HMGXB3, IFT43, RNF113A, NDUFB2, KMT2B, PLEKHM1, EDF1, LMBRD1,
ELAVL2, FBXO17, ATP11A, BCL2L13, USH2A, SRF, NELFE, GAPVD1, MCM4, STK39, MARCKS, MIEN1, RIF1, GPRASP1, TRMT10C, POLG, ANKRD28, TENT4A, CDKN2B, UBE3A, AHSA2P, AIG1, GLE1, PEX7, ELAC2,
G6PC3, RNASEH1, UBE2S, ARL1, ARHGAP19, SEC24C, CBY1, XPNPEP1, DACT1, PTCD1, SLC39A7, FKBP5, BTAF1, KRAS, VMP1, IPO7, EFNA5, DTNBP1, BICDL1, USP19, OTUD6B, DUSP4, BLM, DHX37, CDKL5,
EWSR1, GLDN, PSPH, ESRRB, SNU13, SSC4D, TBR1, MRE11, PHF12, SIN3B, DISP3, AGAP3, WDR19, GTPBP4, NEO1, COP1, RPRD1B, LRP11, SIRT1, SGSM1, BLOC1S6, FSD1L, EDRF1, DDIAS, RNF19A,
ANP32B, GDF15, ASRGL1, RRAGA, EXT1, MFN2, ID1, BCAP31, ACAT1, SLC35C1, DENND4B, ARHGAP29, NCAPD2, SLCO6A1, NDUFC1, MYO6, PANK2, RFNG, ING1, AEBP2, SNHG3, PCIF1, CCNY, BAZ2B, MED14,
SPEN, PCBP3, NRXN1, ST6GALNAC2, RSPH1, PPP2R1B, DDX52, ITPKB, POLR1F, SETD6, CHD1, FAU, RNPEPL1, SQSTM1, HOXD8, USO1, KIT, MEX3D, SMG7, ARNT, VARS2, SDK2, ZC3H3, PALS1, SEC23A,
VCL, CFAP91, P4HA1, UQCRQ, RAB11FIP2, SKP1, DNAJB2, CREBRF, CUL3, OSBPL11, NSMCE3, EPS8, CHCHD6, UNC50, TMEM116, BCAP29, SANBR, HCCS, GOSR1, KPNA6, CMSS1, MRPL17, CLCN3, ENDOV, PRIM2,
CLTC, ZFPL1, ARL8B, LHX5, VCP, POLR1C, ZNF263, INO80, TBC1D5, TBCC, COPZ2, SF1, CYYR1, SUPV3L1, FUT2, INTS2, KIF27, NCK2, TDRD1, LEO1, SLC30A5, BLOC1S4, THRAP3, STPG2, BRAT1,
TRMT5, FGFRL1, IMPA2, CELF6, RPA3, DCAF15, ICE2, ATG12, FKBP7, ABCC10, ADAM15, RBBP8, CCT2, TEKTL1, CLUH, STAB2, ENTPD4, CHMP4B, RAB5A, PIK3IP1, IFNL3, ZNF143, SCFD2, OTUB2, GPR108,
PRKAG1, KLHL15, PABPN1, SC5D, SNX3, WRN, NPHP1, EPN2, TCF7L2, BRCA2, SQLE, HOOK2, PPP2R5E, GSTM5, CLK4, WDR89, ZNF711, STAC2, APMAP, NUDT16, FKBPL, CENATAC, AGBL3, CUL5, ARG2,
VAPA, MRPS24, ACO2, CYP46A1, CPSF1, KDM5B, NCOA2, ONECUT1, POLR2B, TNPO2, GRB10, CBFA2T3, RBBP7, TPGS1, CRKL, SMARCAD1, DNAJA1, ASPSCR1, GPS2, HMGN2, C2orf42, DDX24, MRPS17, LZTS3, BUB1,
CDC7, FAM167A, YWHAZ, JMJD1C, RIBC1, RSRC2, ERO1A, RNF19B, VGF, UGP2, MINDY4, VPS37A, SERINC3, HSDL2, GLCCI1, UPF3A, TCF25, WDSUB1, MAPK8IP1, COPS4, FCF1, LUC7L2, PDLIM3, PCGF6, RAB39A,
HSD17B7, FAM131A, MRPS23, DNAJB6, ZHX3, PMAIP1, RBM38, TCTN3, H2BC11, HECA, FAM76A, GPR153, HUWE1, SENP2, SSB, ETV2, CCDC166, SUDS3, TRAK2, KCNC1, NR1D2, CLTA, LAP3, SACK1H, SLC25A53,
ADO, DNAJA4, DNAJA2, HERC2, CSNK1G2, ARRB2, SRSF6, AREG, LEPROTL1, ZNF672, ZNF644, ULK2, KCTD6, FAAP100, TRAFD1, FBXO22, GSPT1, EIF2B2, XBP1, MAP1S, BCDIN3D, FBXL22, SF3B1, SPAG5, IFT81,
RPS9, CNOT11, KIF2B, SLC71A2, NRBP1, SIVA1, HMGN1, KMT5C, COQ5, ESRRA, ARL13B, GRK6, MAPK8IP3, CAPN7, CMC1, CINP, KMT2C, REPS1, ACBD4, NUP93, GPR84, HILPDA, ECSIT, TFDP1, SF3B4,
RPS13, ZBTB1, SNX8, SNHG10, ASNS, TMEM170A, SRP54, SLC7A6, TMEM14C, STRN4, MAP3K6, WASF3, TBL2, SAXO2, UNC13B, TEDC1, CSRNP3, ARL6, OGG1, YARS1, ZFAND4, SLC22A15, RAB2B, ELF1, DBNDD2,
CNNM3, PCGF3, KLHL7, TBCEL, MYCBP2, HHIPL1, CMTM6, NDUFA8, ADNP, FECH, MREG, PAN3, PPIG, SENP1, SHE, RASGEF1B, AP3D1, NME8, MAP2K3, MOV10, MACROH2A1, RPL37A, SLX9, NKX2-4, ETNK2,
PCCB, LETM2, ELOVL7, DBR1, NLK, HSPA8, ADGRB1, BRF1, DHX36, ARHGAP11A, TYW5, ING4, RFX2, CDC34, TAF10, PWWP2B, RABIF, INTS10, DENR, PANK4, TSNAX, LZIC, CARD19, QSOX2, MLLT3,
BAIAP2L1, RBM39, UFL1, ARFGAP2, ARF5, ZC3H7A, TCAM1P, LDAH, DOCK2, GTF2A1, SNTB2, DYRK1B, LRIG2, LRRC1, CFDP1, AFF4, FBXO31, NGLY1, CNN1, PTPRF, PTPMT1, ARV1, DR1, SMG9, PDZD8,
PRPF3, PGCKA1, PMPCA, CHID1, PIKFYVE, ZNF23, KDM1A, USP3, ENTREP2, QTRT2, TRAF5, DPY19L4, UVRAG, LMLN, TMED5, TINF2, IFT172, RWDD1, WRNIP1, ETF1, TIMM44, KIFBP, ERO1B, SCAMP2, ZNF341,
C9orf50, RNF220, SLC41A3, EPC1, POC1A, TJAP1, RASA2, NEFH, EPB41L5, CDK14, GPATCH11, MAP3K14, DUSP10, FABP12, DGUOK, EPC2, FBXO33, NUDT18, PTPDC1, CKS2, HNRNPK, SSRP1, GPBP1, ZNRF2, ZCCHC7,
AHCYL1, ANKRD17, NRAS, PRKACA, CHIC2, KCNN2, BBLN, C1orf94, OTX1, VAC14, CDK9, GFER, SNRPB2, SKIL, BLZF1, TFIP11, NSMCE2, AP3M2, STK35, ZNF382, FOXN2, BRME1, DPY30, PHOSPHO2, DIS3L2,
MRM1, ZMIZ1, VPS4B, DNAAF5, SRSF9, KIAA1549L, AKAP13, PIERCE1, PCNX1, PPP1R11, MAFG, IMMP1L, ZC3H4, MRPL37, SGK3, PER2, TMEM64, CTR9, C2orf81, EHMT2, VDR, SLC26A2, ARFGAP1, HSPA2, CAMLG,
RANBP3, TRIB1, FCHSD2, DOP1A, WDR37, YTHDF2, PHF20L1, MEAF6, RBL1, CHD5, CDK10, IFT25, MIGA1, SCP2D1, SRSF1, ID4, PPWD1, VRK3, ZBTB2, SCN8A, RICTOR, PROCA1, ZSWIM4, SASH1, MAPK10,
SOX2, PITPNB, MTMR10, COLGALT1, PRKN, ATAT1, HEXIM1, CRK, SKAP2, RPL10A, YBX3, KDM4B, KICS2, ZNF518A, CNDP2, STIM2, XPO7, GALNTL5, C20orf173, RPS4Y2, MRPL38, ZNF768, MNMIP1, ZNF653, EPN1,
ATP6AP1L, TIMMDC1, MTFR1L, RCHY1, NAPG, RIC8B, PISD, RASSF1, CPEB2, ACRBP, DNM1, SALL2, TCEA2, HNRNPAB, GNPAT, CYB561, ZNF706, SNAP29, PGRMC2, JUND, RALY, TOM1, SLC9D1, ZNF593, UBE2N,
SYNDIG1, SCYL2, ACER2, CD164, MAGI3, RPL27, ANGEL2, GABARAPL2, ERCC2, MORN4, FOXC1, CYRIB, KCNG4, LDLRAP1, GKAP1, PIGX, UTP4, CSRNP2, YRDC, POMC, NFATC2IP, DNLZ, MMGT1, E4F1, MOV10L1,
FBXL2, LIMK1, ANKS3, SCAF8, HES3, CPEB1, TAF15, OSGEPL1, MXD3, ARFGAP3, TUBE1, HHAT, PCNX3, CPSF6, SH3GLB1, TRIM37, IRGC, DIAPH1, REXO2, KIAA0825, BTBD9, INIP, RANBP9, GNAQ, FAM53C,
MCM9, RTN4RL1, NUP98, MCM10, HSPA4L, FBXO42, RAB3D, SPATA20, CEP63, CHMP2A, INPP1, TPM3, ZNF428, SLC25A32, HINFP, NAB2, SEPHS2, C15orf61, UHRF1, EEF1G, TANK, SGPP2, TPM2, COPS7A, ACER3,
TMEM50A, KIFC1, DCAF6, BMF, QSOX1, BIRC6, KLF4, MTRFR, RRP7A, PLCD1, EIF4B, ZDHHC6, YTHDF3, ZBTB9, LRRFIP2, NOTCH2, ARIH1, LLGL2, SMYD2, CDPF1, DGAT2, TRMT112, ATXN10, BCL7A, EIF3K,
YWHAQ, POLR3K, ITGB1, SMCR8, ZNF687, MADD, PACRGL, PSMD5, LAMTOR1, ZNHIT2, SYNGR1, IRAK3, KPTN, SH3GL3, SP2, SEMA4C, CRY2, RALGAPA1, PTRH1, CADM1, BYSL, FTMT, CNOT2, C11orf24, HMCES,
GPAT4, PC, PPP6R3, TSN, SPHK2, NAA35, AKTIP, GIGYF2, CSNK1G1, INPP4A, MTO1, CDK17, RASA1, ARHGEF12, ADAR, FAM114A2, SEZ6L, LEMD3, JUP, SYCE2, DNAJC5, FOXO3, CPLX1, POFUT2, UBE2C,
PPM1A, NTN3, RFX4, PDIA4, SGSM2, BEND3, DERL1, SPPL3, HSPBP1, KLHDC1, SSBP3, BAHD1, PPIL4, EIF4ENIF1, ICMT, TYW2, TRRAP, FRYL, C12orf56, POLN, CLIP2, BNIP2, E2F5, KRTCAP3, RAB10,
NR2F6, WIPI1, HMGB1, RPL36, PAWR, GATAD2A, APBB3, KCTD7, ALLC, ZNRF4, PPME1, EPHA2, MCOLN1, FILIP1L, CAMTA1, ETV3, GNB2, GLRX2, UFC1, MGLL, RPF1, PSMC3IP, TPGS2, CENPI, SLC17A7,
ADSL, NUSAP1, RPL26, CHRNA1, TBC1D31, DMTF1, RNF141, CLPX, ATP1A3, FSCN1, PHIP, PRKCZ, IMMP2L, TMEM123, DNAI1, TMEM33, RTF1, TM2D2, RHOB, ATP1A1, POC1B, TECR, SPATA2L, CCNT2, KIZ,
ERLIN2, DNAJC25, BECN1, NISCH, SPPL2B, SNRPB, GHITM, KLHL27, YWHAH, ING2, PIGS, GDPGP1, FARSB, SOBP, SPAG17, GNA12, ZFYVE27, MIER1, IQCC, WTAP, QRICH1, BUD31, SEC61G, SESN1, ALDOA,
ADAM10, CYLD, ISL2, SDCCAG8, PGBD5, ANKRD11, AHDC1, DNAJB1, CMAS, KLF16, NUP214, RGMB, VPS4A, CD2BP2, TOP2B, MON2, RGL2, DLAT, DSP, CERK, TMEM147, PEX10, CLSTN1, DYNC2I2, TUBGCP6,
ATAD2, AHCTF1, TRMO, PEBP1, KRIT1, TAF5L, CNOT10, SGCB, SMDT1, FSTL4, SLC35B3, ASPDH, PHC2, ATP5MC2, USP25, SNX14, AUNIP, ZFP36L2, CEP41, GRIN1, RFT1, SEPHS1, ZBTB7C, ZNF664, YTHDC1,
TOM1L2, LDHA, EIF2B1, GAR1, CYB5R4, MED25, STX6, TYSND1, KDM3B, TMX4, BRD8, LNPK, SMIM7, TXNL4B, MAPK7, ATF7IP, ATP6AP2, TCP11L2, MYCBP, PIM3, SCG2, DCTPP1, AURKA, LUZP1, IQCE,
SLC45A1, CHKA, PTOV1, INTS8, THUMPD1, EMC2, KDM2B, SORBS3, THNSL1, WHRN, EXOSC10, AMZ2, HIP1, DXO, CREBZF, RSF1, SNRPD3, OSCP1, H2BC26, CREB1, PCNT, RERE, GIPC1, DCLRE1B, RAB40C,
PDCD4, DSCR8, RRM1, HECTD2, NPM3, HIGD2A, DCUN1D3, GAS2L1, NECTIN1, GM2A, ACTRT2, REST, CSNK1G3, MEPCE, ZCCHC14, GNL2, RFC4, ELOA, RP2, BRD7, TTC39C, FOSL2, ZNF397, XRN1, GRWD1,
TIPIN, ZIC5, DCUN1D4, OPLAH, CASP2, ACR, EIF4G1, PURA, HACD2, XRCC1, ZCCHC8, GOLT1B, ZC2HC1A, SRSF5, BTF3, CREB3L2, NOP53, MCPH1, ELOVL6, LEKR1, CDKN2A, PGM3, SNRPD2, HOATZ, BTBD6,
NARS2, DNAJC21, NR4A1, ZNF91, PLPBP, AAMP, MTCH2, TPM4, RTN3, NUDT9, NCAPH, MCTS2, MAP2K2, MAGED1, C5orf34, KCTD2, H3-3A, GOLPH3, KANSL3, ONECUT3, TMEM109, NDUFA6, COMMD3, TXNDC16, RGMA,
FAM169A, ME1, PRKAG2, MAP4K5, SNX11, ZNF574, RBM15B, TRAPPC10, NUDT5, ST7L, L3MBTL3, RBM14, SCRT1, ITCH, BAG4, GEMIN6, STT3A, HP1BP3, ELMO1, SPATA18, STOML2, RBM7, PIK3R2, ADIPOR2, RNF111,
IREB2, TCFL5, BAG6, LUC7L3, POLH, PIH1D1, PEX11G, HMGA1, ATL2, OGA, AKAP8L, CSDE1, PPP1R37, CLN8, SAXO6, EMSY, EVL, SSR1, SPATA1, RIOK1, CWC25, AGO3, LIN7C, PAPOLA, UBL4B,
RPTOR, DENND6A, ACTR8, ATP1B3, BRD9, SERTAD1, PPP1R12C, RBM48, SIRAL1, SKA2, PACS2, CFAP69, ZBTB18, ARPC1A, PPP1CB, PSMD1, NUB1, NUP153, CYTH1, MLF2, PPM1E, N4BP1, TSPYL4, ARRDC3, TES,
SORT1, PDE3B, KLC1, OS9, SARAF, GRK3, STAU1, SLC39A13, TIMCC, MPHOSPH6, HDHD5, PSEN2, AGBL5, B4GALT3, SPESP1, RPS6KC1, TMEM87B, YAP1, SMPD4, TENT2, CCNYL1, FIGNL1, PPP1R12A, ZNF236, PTDSS2,
PECR, AFDN, PARP11, ZFAND5, GAL3ST3, MAFA, GSE1, TMEM106C, ANAPC5, SPINT2, DYNC1LI2, NOP56, TRAP1, COPG2, COX5B, DYNLL1, LMAN2L, CCAR1, TPRG1L, RCE1, ACTR3B, VPS26C, MCM5, ELK4, TRPC1,
SLC25A39, BTBD18, KIAA0319L, PA2G4, CYP51A1, GORASP2, MARCHF10, PLEKHM2, RNF115, LRBA, PFN1, CNOT6, RNF34, KIF2C, TP53BP1, KLHL26, SMC6, HLA-DQB1, CAND1, CDYL, SIK2, RAF1, UBE4B, VMAC, MAPK1IP1L,
AIF1, NUDCD3, NSD3, NACA, MARCKSL1, SNRPC, ALKBH3, RRBP1, NSRP1, TMEM263, NPTN, SMC4, MTA3, SYT17, THOC3, RBM42, MOGS, ANTXRL, SSR3, OPTN, PRDX2, RAI1, ATP6V1A, YIPF2, FNBP4,
DYRK3, CCT8, KPNA4, H1-10, ARL4D, MTMR3, RXFP2, TXNRD1, DZANK1, CALU, KANSL1L, DHX9, DPM1, TAL1, GPRC5B, MAP2K7, GPR135, NCAPG2, SMAP1, SLC16A7, MTUS2, UBE2E1, RPUSD2, MARCHF3, ZNF329,
SH3BGRL2, SPAG4, TNRC6A, MACIR, ATM, ETNK1, H1-0, PYGO2, IHO1, PLCXD1, PCMTD1, ZFP37, KNL1, CHRAC1, NBEA, PLAG1, EIF4E, LRRC3, PRPF39, REEP6, STRAP, RMC1, FAR1, MIER2, IZUMO1,
HSF1, QTGAL, USP49, MRPL41, IFT52, HIPK2, MYORG, SEC24D, CTDP1, ERCC5, GBF1, RBBP6, YPEL1, ZFP64, PPIA, PRPF8, NANS, CLIP1, SIL1, ZDHHC17, C6orf136, LATS1, NFYB, FBL, JAK1,
TM9SF4, TMEM70, ANKHD1, PDRG1, GABPB1, UTP15, OTUD4, RPL24, ZNRD2, NKAIN1, ZNF821, CCND3, RMDN3, TXNL4A, UQCRFS1, SAYSD1, RFTN1, SIKE1, FLYWCH1, DLG4, CCDC28A, NECAP2, ATP5F1C, SUCO, SLC7A6OS,
SRP19, RPL31, NIPBL, DOK1, FHIP1B, TESMIN, H2AZ1, ARCN1, VEZF1, PARP12, ATP2C1, LCMT1, TMEM260, TSSK2, MPRIP, ZC3H6, NECTIN2, H1-9P, UBE2Z, CMIP, BOLL, COX20, ISCU, FAM241A, NDUFV1,
RAB11FIP4, P3H4, LMTK3, FKBP14, CEP15, AZI2, DNAJB4, NFATC3, TCTN1, ELF2, PRM1, PPFIBP1, SUZ12, ST3GAL5, RNF157, KIAA1143, DCAF12, CENPS, H1-7, ABHD12, RBPJ, MIDN, TUBGCP3, DDHD1, ZDHHC20,
UBALD1, PSMB4, VPS54, ARHGAP28, SLC12A6, SNF8, AMZ1, KLF2, RPP14, LAPTM4B, ESCO1, DCP2, DDX46, ZNF689, RRP9, SPATA17, MARCHF8, PIP4K2B, DIAPH3, SLC39A14, SYPL1, GPHN, RBM28, PIK3C2A, ZBTB34,
ASB1, NEK11, PITHD1, CLSTN3, SCARA5, CARNMT1, SHISA6, UBE2V2, NPC2, PRMT9, ANKLE2, EXOSC8, DYRK1A, TARBP1, ADAMTS3, WDR82, PAQR9, AMD1, MRPL4, YIF1B, BARD1, SDHAF3, CAPN10, ZNF784, BRMS1L,
LYPLA1, ABL2, UBAP1, PTPN13, CUL1, TIGAR, PRR7, ZDHHC21, NSD2, BRMS1, BAG5, MBOAT2, DPP8, CDK19, RANBP17, RCBTB1, KLF11, TBC1D24, XPA, TRIM28, STK40, H4C1, HMGXB4, FOXK2, CBX1,
PSMD13, MRPL45, ARHGAP12, PATL1, KCTD20, KLHL18, RFX7, NDUFA10, ZNF318, MPHOSPH8, NFKBID, CEP70, AURKAIP1, RYBP, MAPRE2, GABRD, CAMTA2, HIF3A, TRAK1, POLR2A, ARL4C, ZBTB38, DEK, DIABLO, TTLL9,
HLA-A, IRS2, AKIRIN1, SETX, AUH, ANK3, TRAPPC12, NCBP3, CPD, APH1B, SLC43A2, RNF11, ELP5, GSK3A, SLC22A5, ORC5, DDX19B, IFT88, RNF139, WWOX, FKBP3, BRIX1, FBXO8, NUP210L, GCLC,
PPM1L, NIPA2, CCNI, DAG1, FAM178B, CCDC184, PMVK, GLYR1, CDK2AP2, CMKLR1, PDCD6IP, POLR2E, EIF3D, KLF9, BTG2, EIF1, EIPR1, EEIG1, ADGRL3, ZNF438, ATXN7L3, KLF13, TP53INP1, ALG13, GAA,
MAP2K1, TSPAN3, PTH2, RIOX1, NSUN3, IGF2BP3, PLXNA1, SRRT, MLYCD, MNT, NABP1, KBTBD2, ATP5PF, NRIP3, SMG6, PRP4K, CDC25A, MROH7, ESYT2, DOLK, DDRGK1, LIPE, PFAS, NUS1, NMT2,
MAML1, SLC25A36, CDC42BPA, FBXO24, PPP3CA, DHCR24, COPZ1, MED22, RALGPS2, CCDC86, RALGAPA2, PMEPA1, RUFY2, PPA2, CCDC150, LAMP1, ALKBH5, WDR1, CBFA2T2, MPZL1, ITSN2, SLC35B1, G3BP1, PARD6A, SNAPC5
